Organism: Homo sapiens
Source: ChEA3 tissue library, upper GI
Content: genes co-expressed with the factor in samples of this tissue

Co-expressed genes (300):
ACADVL, SRRM2, RUSF1, CNOT12, EEF2, CCDC71, SRCAP, MINK1, EPS8L2, EHBP1L1, PRRC2A, PPP6R1, ACTN4, ITPR3, RP11-504G3.4, PLXNB1, PLEKHA7, U2AF2, DLST, IGLV5-52, ATN1, PARP10, TMEM259, ARHGEF11, GCN1,
PLXNB2, APP, FKBP8, LENG8, ZC3H7B, RP11-514P8.6, SREBF2, HDLBP, CDC42BPB, ENTPD6, LRP10, CEP170B, ANAPC2, KDM5D, PI4KA, SEC16A, NHSL3, APH1A, SMG5, SBNO2, TAP2, SLC38A10, RAPGEF1, KCNN4, TMEM63B,
RP11-274B21.4, RP11-958N24.1, CDC42BPG, MST1R, DOCK5, FBXW5, UBR4, ESRP2, EXOC7, RETSAT, ARFGEF2, NFE2L1, ATP2A2, TAOK2, ILRUN, PKD1P1, LAMA5, DDX5, CLUH, P4HB, KIFC2, ARHGEF16, LAMB2, HSFX1, SEC61A1,
FLII, PCNX3, RP11-1212A22.1, MYO5C, EZR, RP11-835E18.4, GANAB, RP11-5A19.5, SPINT1, TRAPPC10, KIF1C, IQGAP1, SRPRA, GAK, ANXA11, QSOX1, ERGIC1, ESRRA, RP11-486B10.4, GLUL, DENND1C, STK40, CTSD, SLC25A5P1, ARHGAP27,
AC005077.14, EFCAB14, TUBBP10, C1orf116, ABCC1, WDR6, ADAM15, PTPRF, ABCC5, PLEKHF1, DIAPH1, MFN2, MTSS2, MICALL1, ITGB4, SRC, PTGS1, MLLT6, DUOXA1, KMT2D, MCL1, GTF2IP4, LRP5, SEPTIN9, TMBIM6,
EIF4G1, SGSM2, COBLL1, RNPEPL1, CTNND1, PLCB3, NIBAN2, HSPB8, TJP2, MAPKAPK2, CABIN1, CSRP1, AKT1, WDR1, GNA15, LIMK2, ZNF768, KBTBD4, DDR1, CORO1C, NBEAL2, MOGS, SENP3, TEKTIP1, RP13-39P12.2,
SLC38A1, SCNN1A, LSR, KDM2A, PPAN-P2RY11, MPRIP, TMBIM1, TP53TG5, LRRN4, UBC, UBE3C, HUWE1, EPHA2, CTD-2010I16.1, JAG1, PTK2B, ITGA3, SLC39A14, PTPN11, RNF213, PNPLA7, ATP1A1, LAD1, WNK1, LARP4B,
GPT2, TDRD7, AP2B1, POM121, RBL2, PHRF1, RAI1, TMEM123, GBP2, PDCD6IP, BAG6, PLEC, PACSIN2, PSKH1, SQOR, SDHAP2, RP4-730K3.3, JUP, ACTG1P20, MMP14, SCRIB, GUCD1, ZBTB7B, HIP1R, TUBGCP6,
PRPF19, LAMC1, CYP2S1, DYNC1H1, PKDREJ, HECTD3, MYH9, ABCC3, PROM2, VASP, DHCR24, PICALM, NLRC5, VILL, AGRN, FYCO1, CMPK1, IL22RA1, LASP1, IGF2R, ARHGEF18, SPTAN1, MYRF, TGFBR2, MYO1C,
BAIAP2L1, ACO2, KIAA1671, RAPGEFL1, SEMA4B, SH3BP5L, MAFK, HSPG2, MROH6, DAG1, RP4-816N1.8, GBF1, DLG5, CD46, ELOVL1, AHNAK, SH3D19, SNRNP70, SLC1A5, PITRM1, LCN6, TNRC18, CTSA, HYOU1, CLPTM1,
NUP98, RAB11FIP1P1, GSN, FURIN, ELL2, LMNA, SACK1H, DCTN1, PLA1A, PIK3C2B, FLNB, GYS1, SLCO2A1, DGKZ, CTB-133G6.1, NPLOC4, CTNNB1, CPSF1, CTNNA1, CHP1, CANX, GIPC1, CLTB, PSAP, PRPF8,
ALS2CL, FLNA, ZXDC, TTLL12, EIF4G2, TRIP12, RP11-577H5.5, LAMP1, HR, MYZAP, ABCA2, ABCA7, PPIP5K1, CAPN1, RP11-927P21.7, TSPAN15, ADAM9, CHAD, TRRAP, HLA-E, ARRDC1, DVL1, MAT2A, ALDOA, PCDHGA4

Transcription factor: STAT6 (signal transducer and activator of transcription 6)
